# response to lipid (GO:0033993)

Organism: Caenorhabditis elegans
Source: WormEnrichr library Coexpression Predicted GO Biological Process 2018
Set type: genes predicted for the term from their co-expression with genes already linked to it

Genes (152):
cpna-1, mbl-1, hlh-11, cpna-5, aldo-1, acy-3, pde-6, unc-64, hda-4, catp-7, madf-9, egl-19, rbf-1, olrn-1, tpa-1, egl-10, tub-2, unc-9, pgp-10, lgc-39, mgl-2, unc-36, ida-1, nlg-1, tbc-14,
snf-3, unc-10, rig-6, mef-2, nhl-1, unc-7, unc-2, slo-2, unc-18, aat-5, unc-14, gap-1, unc-73, fbxl-1, eat-4, saeg-1, tax-6, adt-2, gcy-12, gpa-3, K02F3.2, mrp-1, tank-1, avr-15, ckr-2,
epg-5, msi-1, unc-82, dop-5, K09E9.4, ncr-1, unc-53, lin-2, unc-31, flp-13, vhp-1, abt-2, slo-1, pept-3, par-1, pdfr-1, bar-1, gbb-1, kcc-2, cebp-1, unc-104, twk-7, kin-2, gpd-2, R11F4.1,
gpa-7, ncx-4, F26A3.4, jnk-1, mec-1, nhx-4, zoo-1, dop-1, kin-29, lgc-50, npr-28, ace-2, clp-4, rpm-1, hif-1, ptl-1, B0303.11, unc-77, jph-1, vab-19, gpd-3, plc-1, ceh-18, Y92H12A.2, pde-4,
unc-79, gpcp-1, qui-1, dop-2, nep-2, got-1.2, marc-5, pxl-1, nlp-14, glo-4, prk-1, pde-1, trk-1, cdka-1, rbc-1, twk-39, unc-80, lin-14, flp-9, cha-1, nhx-8, klc-2, dgk-1, grk-2, daf-12,
abts-3, unc-103, camt-1, cfi-1, kcnl-2, gbb-2, mlk-1, sma-10, lin-18, swt-1, tmc-1, unc-13, nca-2, tom-1, ubc-8, unc-58, Y70G10A.3, F21D12.3, mca-3, atgp-1, gon-1, dlk-1, aex-3, unc-49, kin-1,
ist-1, egl-8
